# spermatid nucleus differentiation

Organism: Macaca mulatta
Source: Gene Ontology annotations
Aspect: biological process
Evidence codes: IBA biological aspect of ancestor

The specialization of the spermatid nucleus during the development of a spermatid into a mature male gamete competent for fertilization.

Genes annotated directly (3):
- AGFG1 (ArfGAP with FG repeats 1): involved in, IBA
- AGFG2 (ArfGAP with FG repeats 2): involved in, IBA
- PYGO1 (pygopus family PHD finger 1): involved in, IBA

Further genes annotated to more specific terms (13):
- PSME4 (proteasome activator subunit 4)
- CCER1 (coiled-coil glutamate rich protein 1)
- TSSK6 (testis specific serine kinase 6)
- TNP1 (transition protein 1)
- EPC1 (enhancer of polycomb homolog 1)
- TNP2 (transition protein 2)
- CHD5 (chromodomain helicase DNA binding protein 5)
- BRDT (bromodomain testis associated)
- KAT5 (lysine acetyltransferase 5)
- H2BC1 (H2B clustered histone 1)
- PIWIL1 (piwi like RNA-mediated gene silencing 1)
- SYCP3 (synaptonemal complex protein 3)
- PRM1 (protamine 1)

Identifier: GO:0007289
Synonyms: spermatid nuclear differentiation
Parent terms: is a nucleus organization; part of spermatid development
Child terms with annotated genes: spermatid nucleus elongation (1); sperm DNA condensation (12)
